Curated Gene Ontology annotations of one organism
Evidence codes: EXP inferred from experiment; IDA direct assay

identical protein binding (molecular function, GO:0042802)
- Q39532 (BZIP domain-containing protein): enables, IDA PMID:15096055

molecular adaptor activity (molecular function, GO:0060090)
- Q39532: enables, EXP PMID:15096055

nucleic acid binding (molecular function, GO:0003676)
- Q39532: enables, EXP PMID:15096055

Organism: Coix lacryma-jobi
